phosphoribosylpyrophosphate synthetase superactivity
Homo sapiens, Alliance of Genome Resources disease annotations

An inherited metabolic disorder characterized by increased synthesis of phosphoribosylpyrophosphate resulting in increased production of uric acid and purine that has material basis in X-linked recessive inheritance of mutations in PRPS1 on Xq22.3 that result in increased activity of the gene. The mild form of the disease has late-juvenile or early adult onset while the more severe form has infantile or early-childhood onset.

Identifier: DOID:0111260
Synonyms: gout, PRPS-related; PRPP synthetase superactivity; PRPS1 superactivity
Parent terms: is a X-linked recessive disease; is a purine-pyrimidine metabolic disorder
Evidence codes: IAGP association of genotype and phenotype

Associated genes (1):
- PRPS1 (phosphoribosyl pyrophosphate synthetase 1): implicated, IAGP
